ZFP2 (ZFP2 zinc finger protein)
Homo sapiens, ChEA3 tissue library, heart

Content: genes co-expressed with the factor in samples of this tissue

Co-expressed genes (300):
ELMOD2 ARL6 ZNF502 CGGBP1 BBS10 MBLAC2 EFCAB7 FASTKD3 ZBED8L ZNF354A ASNSD1 DYNLT2 AZI2 ACTR6 MAP3K7 ZSCAN26 ZNF833P WDR5B FAM8A1 ASTE1 ORMDL1 KRCC1 THAP12 RNF170 RP11-366M4.11
FCF1P2 AP3M2 ZNF155 NARS1 WDR48 URI1 METTL18 PDIK1L CMTR2 SLC35A1 ZNF443 DCLRE1A C10orf88 GOPC STXBP3 ZNF12 ZNF432 CCDC126 NBN SEPTIN10 ADPRM ZNF449 RNF139 UBTD2 RWDD4
EXOC1 ATG4C CCDC121 DHX40 ETAA1 ZBTB33 EMC2 ZBTB26 ABITRAM ZNF501 IFT88 BDH2 KCTD6 ZNF823 ZNF625-ZNF20 RRAGB SNX7 ZNF287 RYK STX7 FAM218A ARMCX5 TSEN15 RP11-313P13.4 COG6
LAMTOR3 LANCL1 ZNF572 STT3B ZMYM5 SEPSECS PEX12 CUL2 SCP2 ZNF214 PSMG2 ZFR ZFP37 FKTN ZFP62 GNPDA2 RBBP9 ZNF180 THNSL1 ABCA11P ZNF763 TIGD7 C5orf15 ZNF271P MSANTD4
RP11-111K18.1 RBAK TRIM60P18 CEP20 TRAM1L1 ABRAXAS2 CALM2 SDAD1P1 FPGT SPIN3 UTP14C POLR2M ATF2 ZNF84 MTNAP1 YAE1 SFR1 VPS41 TTC8 EXTL2 BRCC3 CDC23 LRRC40 HBP1 FAIM
ZDHHC17 TRMT11 PALS1 ZNF146 OSBPL8 SAXO6 SIKE1 PRPF39 AASDH MINDY3 POLR3F IFT25 OXR1 ESD TTC14 ZW10 SACM1L NKAPD1 ZBTB6 ORC5 CCNG2 MED7 SF3B6 ETNK1 NME5
RMND1 ZNF77 RABL3 PPP4R3A GORAB ANKRD49 SLC18B1 RARS2 SMAD5 DESI2 POGLUT3 CNEP1R1 ARHGAP12 PRELID3B ZDHHC6 ELAC1 AL022067.1 VAMP7 NADK2 UNC50 GSKIP EIF2A TBK1 TMEM117 ZNF630
ZNF594 TMEM47 GLT8D1 AP1AR DDX50 ZNF266 ADH5 ZNF491 MATR3 GUF1 PIGK ODR4 SLC71A1 RADX BLZF1 RCBTB1 MANEA SDAD1 TBC1D12 CUL4B ZNF836 ZFP28 SMN2 SMIM13 CFAP418
FIGNL1 YME1L1 GPATCH11 ZNF616 MICU1 DPM1 RLIG1 PIH1D2 FIG4 GNAI1 IARS2 COG3 TMEM263 GSTA4 ERI2 ATG5 PGBD1 ZNF510 PJVK MTRF1 ZBTB41 JRKL ZNF416 BTF3L4P2 ATMIN
NUDT21 PSMA1 DCAF17 RBM45 VPS54 ZNF558 XPA ZNF14 WASL SCFD1 SLC30A6 ALDH9A1 ZNF300 ZNF627 SRR NEDD1 ZSCAN9 ZKSCAN4 DCK GMFB USP1 WDCP TMEM230 LZTFL1 ATPSCKMT
ZNF610 GTF2B TGDS NHLRC3 METTL4 SF3B1 NAPB EIF5 THAP1 ARMC1 C8orf48 ZUP1 LCA5 EXOC5 CCDC15 FHIP2A PPWD1 CAPN7 SLC22A16 ZBTB1 CLIC4 ANKMY2 OSCP1 NCBP2 SNX4
PRMT3 KATNA1 C8orf76 ARL14EP RPS24 NFYB TMEM126B RAD21 VIPAS39 PLRG1 TOP2B DCPH1 COPS4 ALG6 GTF2H3 ANKRA2 WDR19 NKRF ZC2HC1A SS18 ZNF224 CDKL3 TAF9 WTAP TMED10
